# efna1

Organism: Homo sapiens
Source: Harmonizome dataset GeneRIF Biological Term Annotations
Set type: biological term
Association: gene-biological term associations from literature-supported statements describing functions of genes
Measurement: association by literature curation

ephrin-A1. This gene encodes a member of the ephrin (EPH) family. The ephrins and EPH-related receptors comprise the largest subfamily of receptor protein-tyrosine kinases and have been implicated in mediating developmental events, especially in the nervous system and in erythropoiesis. Based on their structures and sequence relationships, ephrins are divided into the ephrin-A (EFNA) class, which are anchored to the membrane by a glycosylphosphatidylinositol linkage, and the ephrin-B (EFNB) class, which are transmembrane proteins. This gene encodes an EFNA class ephrin which binds to the EPHA2, EPHA4, EPHA5, EPHA6, and EPHA7 receptors. Two transcript variants that encode different isoforms were identified through sequence analysis. [provided by RefSeq, Jul 2008] (NCBI Entrez Gene Database, 1942)

Genes (3):
EFNA1, EPHA2, MIR200C
